# NURF complex

Organism: Mus musculus
Source: Gene Ontology annotations
Aspect: cellular component
Evidence codes: IBA biological aspect of ancestor; IEA electronic annotation; ISO sequence orthology; ISS sequence or structural similarity

An ISWI complex that contains an ATPase subunit of the ISWI family (SNF2L in mammals), a NURF301 homolog (BPTF in humans), and additional subunits, though the composition of these additional subunits varies slightly with species. NURF is involved in regulation of transcription from TRNA polymerase II promoters.

Genes annotated directly (7):
- Bacc1 (BPTF associated chromatin complex component 1): part of, ISS; IBA; ISO
- Bptf (bromodomain PHD finger transcription factor): part of, IEA; IBA; ISO
- Hmgxb4 (HMG box domain containing 4): part of, ISO
- Rbbp4 (retinoblastoma binding protein 4, chromatin remodeling factor): part of, IEA; ISO
- Rbbp7 (retinoblastoma binding protein 7, chromatin remodeling factor): part of, IEA; ISO
- Smarca1 (SNF2 related chromatin remodeling ATPase 1): part of, ISO
- Smarca5 (SNF2 related chromatin remodeling ATPase 5): part of, IEA; ISO

Identifier: GO:0016589
Synonyms: nucleosome remodeling factor complex
Parent terms: is a ISWI-type complex
